GO term: shoot regeneration
Species: Arabidopsis thaliana
Database: Gene Ontology annotations
Description: The regeneration process by which a damaged or lost shoot regrows or re-differentiates. This process may occur via de-differentiation and subsequent reprogramming of somatic cells or activation of existing undifferentiated (meristematic) cells to produce a new shoot meristem and subsequently a new shoot.
Identifier: GO:0062210
Synonyms: shoot system regeneration
Parent terms: is a regeneration; is a shoot system development
Aspect: biological process
Evidence codes: IMP mutant phenotype

Genes annotated directly (1):
- SIZ1 (DNA-binding protein with MIZ/SP-RING zinc finger, PHD-finger and SAP domain-containing protein): acts upstream of or within, IMP PMID:32611787
